Organism: Mus musculus
Source: MSigDB 2026.2.Mm, GO biological process

Members (25):
Pde4d, Tmem43, Camk2d, Slc8a1, Irx3, Gjb2, Gjb6, Kcna1, Gjc1, Cabp1, Gjc2, Calm2, Cav1, Dbn1, Gja1, Gja5, Gja6, Calm3, Tbx5, Casq2, Ank3, Sri, Gjd3, Calm1, Hrc

Gene set: GOBP_CELL_COMMUNICATION_BY_ELECTRICAL_COUPLING
cell communication by electrical coupling
Exact source: GO:0010644
